Gene set: Adrenal medulla cancer
Species: Homo sapiens
Database: Enrichr library Rare Diseases GeneRIF ARCHS4 Predictions
Set type: genes associated with a disease
Resource: https://www.ncbi.nlm.nih.gov/gene/about-generif

Genes (200):
ABCC8, ACLY, ACVR1C, ADORA2A, AFF4, ALCAM, ANKH, APH1A, ARFGEF3, ARHGAP1, ARHGAP31, ARHGEF11, ARL8A, ATP6AP2, B4GALT5, BCL3, CADPS, CASR, CBX6, CD276, CD46, CD59, CD63, CDC42BPB, CFC1,
CHGB, CHMP4B, CHRNB2, CNTN1, CPE, CPEB4, CRYBA2, CYB561, CYSTM1, DBH, DEPP1, EHD1, ELAPOR1, ELL2, ENPP2, EPB41L3, ERF, ERO1B, FAM167A, FAM222A, FAP, FKBP9, FNDC3A, FNIP2, FXYD2,
FXYD6-FXYD2, G6PC2, GAA, GAD2, GBA1, GC, GCG, GCH1, GLS, GNA12, GNAS, GNB1, GNB2, GNS, GPR107, GPX3, GRAMD1A, GRINA, HAND2, HELZ2, HEPACAM2, HSD17B14, ICAM1, IER3, IL1B,
IL27, INS, IRAK2, KCNK16, KCNMB2, KCTD12, KIF26A, LAMP1, LARP1, LOXL4, LRP11, MAFA, MAFB, MAFG, MAPKAPK2, MOB1B, MXRA7, NAA20, NAGLU, NCOR2, NFE2L1, NFKB2, NKX2-2, NPTN, NUCB1,
PAM, PAPSS2, PARM1, PCSK1, PCSK2, PDGFB, PDX1, PEMT, PFKFB3, PHOX2A, PLEKHA6, PLEKHM2, PPARD, PRELID3B, PTPN23, PTPRN, PTPRN2, QPCT, RAB35, RAB3B, RAP1GAP2, REEP3, REEP5, RFX6, RGS4,
RGS5, RIMBP2, RIN2, RNASEK, RNF19B, RP11-385J1.3, SAR1B, SBNO2, SCARB2, SCG3, SCG5, SCGB2A1, SCGN, SEC22B, SGMS2, SGPP2, SLC30A8, SLC38A4, SLC39A7, SLC41A2, SLC43A2, SLC4A2, SLC6A2, SLC7A2, SLC7A8,
SMPD1, SMPDL3A, SNX9, SOCS3, SPRYD3, SPSB1, SRC, SSR4, SSTR3, ST8SIA3, STAT3, SURF4, SUSD6, SYNGR4, SYT13, SYT7, TAOK2, TBC1D9, TBX2, TFE3, TICAM1, TIMP2, TLX2, TM4SF4, TMED4,
TMEM176B, TMEM59, TMEM63B, TMOD1, TNF, TNIP1, TNPO2, TPD52, TRAF1, TRIP10, TTC39A, TTR, TUSC3, TXLNA, UCN3, UNC5B, UPF1, VPS37C, VWA5B2, WFS1, WNT4, WSB2, ZC3H12A, ZDHHC2, ZDHHC5
